GO2000369 regulation of clathrin mediated endocytosis
Homo sapiens, miEAA, miRWalk GO mature

microRNAs (3):
hsa-miR-25-3p hsa-miR-484 hsa-miR-7-5p
